Organism: Mus musculus
Source: Enrichr library KOMP2 Mouse Phenotypes 2022
Set type: genes associated with a phenotype
Resource: https://www.mousephenotype.org/

Genes (55):
Adam32 Ap1s2 Arap3 Ash1l Cog7 Diaph3 Dnaaf4 Eef1akmt2 Efna4 Ehmt1 Elavl1 Elmod1 Enpp5 Fgf7 Glyr1 Grm6 Gspt2 Hpse2 Hsbp1l1 Htr4 Ints10 Kdm8 Kif5a Lpcat1 Mfsd8
Mrpl22 Msn Mtmr3 Myo10 Ncald Nsun5 Orc6 Pex6 Plekha5 Plxna4 Ppat Ptcd3 Pus1 Rab18 Ric8a Rpe65 Sema3e Slc6a6 Smchd1 Ssbp2 Stim2 Svep1 Tmem222 Top3a Trpm1
Ttyh3 Tyw1 Usp31 Vopp1 Zbtb43

Gene set: Impaired Pupillary Reflex (MP:0006243)
